Organism: Homo sapiens
Source: Enrichr library CCLE Proteomics 2020
Set type: proteins with high abundance in a cell line or tissue by mass spectrometry
Resource: https://portals.broadinstitute.org/ccle

Genes (674):
AARS2, AATF, ABCG2, ABHD4, ABTB3, ACAD11, ACAD8, ACTN3, ACY3, ADAMTS1, ADARB1, ADGRL1, ADNP2, AGPAT5, AHCTF1, AHDC1, AKAP17A, ALDH7A1, ALPG, ALPP, ALS2, AMIGO2, AMOTL1, AMOTL2, ANGEL1,
AP3B2, AP5Z1, APLP1, APOC1, APOE, ARG2, ARID3A, ARID3B, ARID4A, ARK2N, ARMC9, ARSI, ARSK, ARX, ATAD3B, ATP2A1, ATP6V0A1, ATRX, BAK1, BAZ1B, BBC3, BEND3, BMP4, BMS1, BRD1,
BRSK1, BST2, BUD31, C7, CA14, CACNA1C, CACNB3, CALCOCO1, CBARP, CBX2, CCAR1, CCAR2, CCDC71, CCDC71L, CCDC8, CCND2, CCNK, CD177, CDC42EP1, CDC42EP4, CDC5L, CDH19, CDK13, CDKN1C, CELF1,
CEP112, CEP78, CERS1, CGNL1, CHD2, CHD4, CHD5, CHLSN, CHMP6, CHST10, CHTOP, CIBAR1, CKM, CKMT1A, CLN8, CLYBL, CNN1, CNOT8, COIL, COL11A1, COL26A1, CPNE5, CPSF1, CPSF2, CPT2,
CRABP2, CRB2, CREBBP, CREG1, CROCC, CRYAB, CSNK1G2, CSTF3, CTNNBIP1, CTNNBL1, CTR9, CTSF, CXADR, CYP3A7, CYSTM1, DAG1, DBN1, DBP, DCAF13, DDX23, DDX39B, DDX3Y, DDX42, DDX47, DEPDC1,
DESI2, DGCR6L, DGUOK, DHX9, DIXDC1, DKK1, DLGAP1, DNAH6, DNAJC1, DPCD, DPY19L3, DPYSL5, DSE, DYNC2I1, DYNLT2B, DYRK1B, EBNA1BP2, ECH1, ECM1, EDC4, EFTUD2, EHMT2, ELAC1, ELAPOR2, ELK3,
ELOA, ELOVL6, EP300, EPM2AIP1, ERI1, ERRFI1, ESPNL, ETNK2, EVA1A, EXOC6B, EXOG, EXOSC10, EXOSC2, EXOSC9, F2R, FADS3, FAM169A, FAM171B, FAM199X, FAM76A, FASTKD2, FBXL2, FBXO17, FBXO2, FBXO28,
FDXR, FGFR2, FHAD1, FKBP10, FMO5, FOXC2, FSBP, FUCA2, G6PC3, GAR1, GARRE1, GCDH, GGT1, GJA1, GJC1, GLE1, GLUL, GLYR1, GNB4, GNG10, GNG5, GPATCH3, GPC3, GPC4, GTF3C1,
GTF3C3, GTF3C4, GTF3C5, GTPBP6, GULP1, H1-10, H1-2, H3C1, H3C15, HDAC1, HDGFL2, HDHD5, HEBP1, HELZ, HEXB, HIC2, HIP1, HMGA2, HMGCR, HOMEZ, HOXB13, HPD, HS6ST2, HSDL2, HSPB2,
HSPB6, HSPB7, IGF1R, IGF2BP1, IGF2BP2, IGF2BP3, IL27RA, ILF2, ILF3, IMMT, INA, INSR, INTS12, INTS2, INTS5, INTS8, ISG20L2, ITGAV, IWS1, JUND, KANK2, KANK4, KAT7, KDM1A, KIAA1958,
KICS2, KIDINS220, KIF18A, KIF1A, KIF26B, KLHDC8B, KLHL41, KNOP1, L3MBTL3, LAMB2, LARS2, LAS1L, LAYN, LDB1, LEMD3, LENG8, LIN28A, LIN28B, LIPT2, LLGL1, LMNB1, LMNB2, LRATD2, LRIF1, LRIG2,
LRP1B, LRP4, LRPPRC, LRRC8D, LRRFIP2, LSAMP, LUC7L3, LUZP1, LZTS2, MACO1, MACROH2A1, MACROH2A2, MAD1L1, MAK16, MAP9, MCAT, MCM3AP, MDN1, MEIS1, MEX3A, MGME1, MGST2, MIEF1, MIPEP, MITF,
MLF1, MLH1, MMADHC, MME, MPHOSPH8, MPP2, MRPL2, MRPS14, MRPS21, MRPS26, MRPS27, MRPS33, MSI1, MSX1, MT-ND2, MTA1, MTX2, MYOC, MYSM1, NAPEPLD, NAT10, NAT14, NDC1, NES, NFE2L1,
NFE2L3, NFRKB, NGDN, NIPA1, NLGN1, NLGN4X, NMNAT1, NOC4L, NOL7, NOL9, NONO, NOP53, NR2C1, NSMCE4A, NTNG1, NUMA1, NUP107, NUP133, NUP155, NUP160, NUP205, NUP210, NUP214, NUP54, NUP85,
NUP88, NUP93, NUP98, NUS1, NVL, NXN, ODF2L, OLFM2, OSBPL10, OTX1, OTX2, P3H2, PAGE2B, PALM, PALM3, PANX2, PAQR7, PARS2, PBX2, PCCA, PCCB, PCDHB11, PCDHGB7, PCID2, PCNX1,
PDGFRB, PDHA1, PDHB, PDK2, PDP2, PDZD2, PEAR1, PELP1, PET117, PHC1, PHF14, PHF20, PHF3, PHF6, PHLDB3, PIAS4, PIP, PKD2, PLCB2, PLCZ1, PLEKHM2, PLK4, PMPCA, PMPCB, PMS2,
PNISR, POGZ, POLDIP2, POLG2, POLI, POLL, POLR2E, POMT1, POMT2, PPFIA3, PPIG, PPIL2, PPL, PPM1D, PPM1H, PPP1CC, PPP2R3B, PPT2, PRAF2, PRDM16, PRKAR2B, PRKG1, PRMT6, PROCR, PRPF19,
PRPF31, PRPF38A, PRPF6, PRR14L, PSEN2, PSG1, PSG3, PSG4, PSG5, PSG6, PSG8, PSG9, PTBP2, PTBP3, PTK7, PUF60, PWP2, PWWP2A, PYGO1, RAB23, RAB39B, RAI1, RANBP17, RANBP2, RANGAP1,
RBBP6, RBM22, RBM34, RBM4, RBMX, RBPJ, RBPMS, RBPMS2, RCL1, RCOR2, REPIN1, REST, RFLNB, RIC1, RMDN1, RMP64, RNF2, RNMT, RNPS1, RPL29, RPS19BP1, RPS6KA1, RPS6KC1, RRP7A, RRS1,
RSF1, RSL1D1, S100PBP, SALL1, SALL4, SAMD1, SAMD11, SART3, SCARF2, SDAD1, SEC61A2, SECISBP2L, SEH1L, SENP5, SERPINF1, SETD1B, SETDB2, SEZ6L2, SF3A3, SF3B3, SFXN5, SH2D5, SH3BGR, SHANK3, SHF,
SHOX2, SHROOM3, SIN3A, SLC25A13, SLC25A15, SLC25A21, SLC25A23, SLC2A8, SLC35E1, SLC48A1, SLC4A2, SLC7A2, SLC8A1, SLTM, SMARCA1, SMARCD1, SMC5, SMC6, SMPD4, SNCA, SNRNP200, SNRNP35, SNRPB2, SNRPD1, SNRPD3,
SNRPE, SNX10, SORBS2, SORBS3, SOWAHD, SPECC1L, SPG7, SPIN1, SPINDOC, SPOP, SRBD1, SREK1, SRPX2, SRRM2, SRSF12, SSBP3, SSH1, ST3GAL5, STX18, SUCLA2, SUGCT, SUGP2, SUMO1, SUPT16H, SUPT20H,
SURF6, SUSD5, SYMPK, SYNGR3, SYNM, TACO1, TAF1, TAF11, TAF6, TAGLN, TARDBP, TASOR, TBKBP1, TEAD1, TEAD2, TEAD3, TEAD4, TEFM, TERF1, TEX10, TFDP1, TGIF1, THBS3, THRAP3, THTPA,
THY1, TLCD3A, TMEM120B, TMEM201, TMEM205, TMEM231, TMEM26, TMEM35A, TMEM51, TMEM63B, TMEM94, TNFRSF10D, TOM1L2, TOMM22, TOMM40, TP53BP1, TP53I11, TPR, TRA2B, TRAP1, TRIM71, TRIOBP, TRMT10C, TRPM6, TSPYL2,
TTC19, TTC8, TTF1, TUB, TXNL4A, UACA, UBE4B, UBL7, UBTF, USP27X, UTP18, UTP25, VANGL2, VASN, VGF, VIRMA, VNN1, WDFY1, WDR12, WDR18, WDR43, WDR48, WDR5, WDR82, WIZ,
WNK3, XPC, XXYLT1, YTHDC1, ZBED4, ZBTB40, ZBTB9, ZC3HC1, ZCCHC14, ZCCHC3, ZDHHC18, ZDHHC2, ZDHHC4, ZFHX3, ZFP37, ZFP90, ZFR, ZFX, ZFYVE26, ZKSCAN2, ZKSCAN8, ZMYM2, ZMYM4, ZMYND8, ZNF114,
ZNF142, ZNF195, ZNF217, ZNF219, ZNF264, ZNF292, ZNF326, ZNF335, ZNF362, ZNF385A, ZNF496, ZNF579, ZNF618, ZNF627, ZNF638, ZNF644, ZNF655, ZNF670, ZNF687, ZNF770, ZNF771, ZNF777, ZNF865, ZRANB3

Gene list: G401 SOFT TISSUE TenPx28
